# rest of cortical component of mesenchymal stroma of ovary

Organism: Mus musculus
Source: Alliance of Genome Resources curated wild-type expression
Aspect: anatomical structure

Genes expressed here (4):
- Bmp2 (bone morphogenetic protein 2): (TS26, immunohistochemistry) PMID:35639639
- Egr2 (early growth response 2): (TS24, immunohistochemistry) PMID:35639639
- Gata2 (GATA binding protein 2): (TS27, immunohistochemistry) PMID:35639639; (TS24, immunohistochemistry) PMID:35639639; 1 more
- Gata4 (GATA binding protein 4): (TS24, immunohistochemistry) PMID:35639639; (TS26, immunohistochemistry) PMID:35639639; 1 more

Identifier: EMAPA:31040
Parent terms: part of cortical component of mesenchymal stroma
